Transcription factor: NFATC2 (nuclear factor of activated T cells 2)
Species: Homo sapiens
Database: TransmiR v3, ChIP-seq

Level 1: binding at a predicted promoter (37):
hsa-mir-10396a hsa-mir-1181 hsa-mir-1184-1 hsa-mir-12136 hsa-mir-129-2 hsa-mir-1914 hsa-mir-3163 hsa-mir-330 hsa-mir-342 hsa-mir-3648-2 hsa-mir-3680-2 hsa-mir-4263 hsa-mir-4323 hsa-mir-4434 hsa-mir-4449 hsa-mir-4479 hsa-mir-4485 hsa-mir-4710 hsa-mir-4737 hsa-mir-4753 hsa-mir-4774 hsa-mir-4785 hsa-mir-491 hsa-mir-5690 hsa-mir-5696
hsa-mir-574 hsa-mir-6125 hsa-mir-613 hsa-mir-647 hsa-mir-650 hsa-mir-6513 hsa-mir-6529 hsa-mir-661 hsa-mir-670 hsa-mir-6738 hsa-mir-6883 hsa-mir-7848

Level 2: binding at a promoter supported by high-throughput data (10):
hsa-mir-593, hsa-mir-548e, hsa-mir-3922, hsa-mir-1302-4, hsa-mir-6840, hsa-mir-586, hsa-mir-6812, hsa-mir-454, hsa-mir-301a, hsa-mir-6755
